# retinal degeneration

Organism: Caenorhabditis elegans
Source: Alliance of Genome Resources disease annotations
Evidence codes: IEA electronic annotation

A retinal disease that is characterized by deterioration of the retina caused by the progressive and eventual death of the cells of the retina.

Associated genes (45):
- abt-2 (ABC transporter domain-containing protein): implicated via orthology, IEA based on ABCA4 (Hsa)
- acs-17 (long-chain-fatty-acid--CoA ligase): marker via orthology, IEA based on Acsl3 (Rno)
- acs-4 (long-chain-fatty-acid--CoA ligase): marker via orthology, IEA based on Acsl3 (Rno)
- asns-1 (Asparagine synthetase): marker via orthology, IEA based on Asns (Rno)
- asns-2 (Asparagine synthetase): marker via orthology, IEA based on Asns (Rno)
- brd-1 (BRCA1-associated RING domain protein 1): marker via orthology, IEA based on Bard1 (Rno)
- C54D10.10 (BPTI/Kunitz inhibitor domain-containing protein): implicated via orthology, IEA based on TFPI2 (Hsa)
- ced-9 (Apoptosis regulator ced-9): marker via orthology, IEA based on Bcl2 (Rno) | implicated via orthology, IEA based on BCL2 (Hsa)
- clr-1 (Receptor-type tyrosine-protein phosphatase;protein-tyrosine-phosphatase): marker via orthology, IEA based on Ptprc (Rno)
- cts-1 (putative citrate synthase, mitochondrial): implicated via orthology, IEA based on Cs1 (Dme)
- daf-1 (Cell surface receptor daf-1): marker via orthology, IEA based on Acvr1c (Rno)
- daf-10 (Intraflagellar transport protein 122 homolog): implicated via orthology, IEA based on ift122 (Dre)
- daf-12 (Nuclear hormone receptor HR3;Nuclear hormone receptor family member daf-12): marker via orthology, IEA based on Vdr (Rno)
- djr-1.1 (Glutathione-independent glyoxalase DJR-1.1): implicated via orthology, IEA based on park7 (Dre)
- djr-1.2 (Glutathione-independent glyoxalase DJR-1.2): implicated via orthology, IEA based on park7 (Dre)
- dnc-2 (putative dynactin subunit 2): implicated via orthology, IEA based on DCTN2-p50 (Dme)
- dys-1 (Dystrophin;Dystrophin-1): marker via orthology, IEA based on Dmd (Rno)
- egl-8 (1-phosphatidylinositol 4,5-bisphosphate phosphodiesterase;1-phosphatidylinositol 4,5-bisphosphate phosphodiesterase beta egl-8;Phosphoinositide phospholipase C): implicated via orthology, IEA based on norpA (Dme)
- gpx-1 (Glutathione peroxidase 1): marker via orthology, IEA based on Gpx4 (Rno)
- gpx-2 (Glutathione peroxidase;Glutathione peroxidase 2): marker via orthology, IEA based on Gpx4 (Rno)
- gpx-6 (Glutathione peroxidase): marker via orthology, IEA based on Gpx4 (Rno)
- gpx-7 (Glutathione peroxidase): marker via orthology, IEA based on Gpx4 (Rno)
- hda-4 (Histone deacetylase 4): implicated via orthology, IEA based on HDAC4 (Hsa)
- irk-3 (IRK_C domain-containing protein;Inward rectifier potassium channel C-terminal domain-containing protein): marker via orthology, IEA based on Kcnj10 (Rno)
- M28.4 (Protein tweety homolog): implicated via orthology, IEA based on prom (Dme)
- M28.8 (Protein tweety homolog): implicated via orthology, IEA based on prom (Dme)
- M28.9 (Prominin-like protein): implicated via orthology, IEA based on prom (Dme)
- nhr-48 (Nuclear hormone receptor family member nhr-48;Nuclear receptor domain-containing protein): marker via orthology, IEA based on Vdr (Rno)
- nhr-8 (Nuclear hormone receptor family member nhr-8): marker via orthology, IEA based on Vdr (Rno)
- nmat-1 (Nicotinamide-nucleotide adenylyltransferase): implicated via orthology, IEA based on Nmnat1 (Mmu)
- nmat-2 (Nicotinamide/nicotinic acid mononucleotide adenylyltransferase 2): implicated via orthology, IEA based on Nmnat1 (Mmu)
- nuaf-6 (Phytoene synthase): implicated via orthology, IEA based on sicily (Dme)
- osm-1 (Intraflagellar transport protein osm-1): implicated via orthology, IEA based on Ift172 (Mmu)
- pdha-1 (Pyruvate dehydrogenase E1 component subunit alpha;putative pyruvate dehydrogenase E1 component subunit alpha, mitochondrial): implicated via orthology, IEA based on Pdha1 (Dme)
- pkd-2 (Polycystin-2): implicated via orthology, IEA based on PKD2 (Hsa)
- rab-6.1 (Ras-related protein rab-6.1): implicated via orthology, IEA based on Rab6 (Dme)
- rab-6.2 (Ras-related protein rab-6.2): implicated via orthology, IEA based on Rab6 (Dme)
- sco-1 (Thioredoxin domain-containing protein): implicated via orthology, IEA based on Scox (Dme)
- sma-6 (Serine/threonine-protein kinase receptor sma-6): marker via orthology, IEA based on Acvr1c (Rno)
- sox-2 (HMG box domain-containing protein;Transcription factor sox-2): marker via orthology, IEA based on Sox2 (Rno)
- src-2 (Tyrosine protein-kinase src-2): marker via orthology, IEA based on Lck (Rno)
- sro-1 (G-protein coupled receptors family 1 profile domain-containing protein): implicated via orthology, IEA based on ninaE (Dme)
- tbx-7 (Putative T-box protein 7): marker via orthology, IEA based on Tbx5 (Rno)
- ttx-1 (Homeobox protein ttx-1): implicated via orthology, IEA based on CRX (Hsa), oc (Dme)
- vdac-1 (putative voltage-dependent anion-selective channel): implicated via orthology, IEA based on porin (Dme)

Further genes annotated to more specific terms (237):
ceh-8, gcy-14, srp-6, itm-2, T03F6.6, C33A11.2, best-22, sod-3, srsx-34, cyp-37A1, rep-1, gcy-1, idhg-2, idha-1, Y45G12C.3, gcy-22, ver-4, sir-2.1, egl-44, dbl-1, srp-7, cnnm-1, klc-2, calm-1, cyp-32A1,
skn-1, scav-1, best-3, hmg-5, T28C12.2, klp-11, W01B6.3, cdh-5, mak-2, cyn-16, C25E10.4, mec-6, mks-6, gsr-1, nex-2, cng-3, dyf-5, crb-1, cpi-1, odr-1, prp-31, K08B4.7, nphp-1, gcy-20, ccpp-1,
scav-5, him-4, gldi-2, ctl-3, hsp-17, cerk-1, prps-1, pvf-1, best-21, nmr-2, abhd-12, poml-4, K03B8.6, mks-3, gst-23, rsp-8, best-5, dhs-2, best-1, F52F10.2, rpi-2, hxk-3, egl-15, abts-1, W03C9.6,
rab-28, vwa-8, gpa-16, tyr-5, stg-1, bcmo-2, ctl-1, cfap-20, hsp-12.1, cri-2, best-18, best-20, gst-25, prmn-1, cyp-31A5, hsp-12.3, mua-3, prp-6, scav-6, bbs-8, cnnm-2, exos-2, T22D1.3, F56A4.3, best-2,
mthf-1, hsp-12.2, cki-2, cki-1, F56B3.6, tax-4, ttll-5, prp-8, paqr-1, gcy-27, gcy-2, sknr-1, snrp-200, dhs-22, csb-1, adm-2, mks-5, hif-1, best-4, T01G1.4, aipr-1, cyp-31A3, sod-5, dyf-2, klo-2,
fax-1, Y18H1A.11, rsa-1, cyp-37B1, scav-3, hars-1, gst-10, mfsd-8.1, Y67D8C.22, klo-1, nte-1, ahr-1, hxk-1, ver-1, pcyt-1, cyp-42A1, Y53F4B.12, dpy-22, mfsd-8.4, unc-119, sod-1, F58G11.4, best-15, cng-1, cpi-2,
cln-3.3, xpd-1, F11E6.6, cyp-31A2, hsp-1, cln-3.2, cnnm-3, arl-3, wah-1, nhr-111, idhg-1, best-24, yop-1, F14D7.6, daf-2, ver-3, bcmo-1, dhs-16, cln-3.1, poml-3, scav-4, zmp-5, tyr-3, cng-2, gst-1,
cah-5, nte-2, unc-10, tyr-2, C09D4.1, idhb-1, Y62E10A.6, mks-2, che-10, che-11, C25E10.5, F59F5.3, F53H4.6, ceh-37, gcy-3, unc-64, che-6, ZK792.4, hmp-1, epg-5, hum-6, tub-1, mfsd-8.5, arr-1, glo-4,
best-17, ZK1128.7, maf-1, srp-8, mfsd-8.2, famh-161, nphp-4, mog-1, hsp-12.6, unc-36, pigt-1, daf-18, hxk-2, prp-3, T28C12.1, paqr-2, F09G8.5, best-7, poml-2, tax-2, srp-2, ctl-2, sod-2, pitp-1, bbs-2,
aco-2, timp-1, gst-41, F56A4.4, mfsd-8.3, lev-9, arl-6, tyr-1, prp-4, hpo-31, egl-19, let-756

Identifier: DOID:8466
Synonyms: degeneration of retina; retina degeneration; retinal degenerations
Parent terms: is a retinal disease; is a eye degenerative disease
Child terms with annotated genes: Bietti crystalline corneoretinal dystrophy (7); infantile cerebellar-retinal degeneration (1); enhanced S-cone syndrome (3); Joubert syndrome 4 (2); Sveinsson chorioretinal atrophy (1); pigmented paravenous chorioretinal atrophy (1); snowflake vitreoretinal degeneration (1); retinitis pigmentosa (131); macular degeneration (86); retinoschisis (4); fundus dystrophy (161); Choroideremia (1)
